Organism: Nakaseomyces glabratus CBS 138
Source: Gene Ontology annotations
Aspect: molecular function
Evidence codes: IEA electronic annotation

Genes annotated directly (2):
- CAGL0I05544g: enables, IEA
- DMC1 (recombinase DMC1): enables, IEA

GO term: Swi5-Sfr1 complex binding
Binding to a Swi5-Sfr1 complex.
Identifier: GO:1905334
Synonyms: Sae3-Mei5 complex binding
Parent terms: is a protein-containing complex binding
